Organism: Rattus norvegicus
Source: Rat Genome Database disease ontology annotations
Evidence codes: ISO sequence orthology

Genes annotated directly (1):
- Flnb (filamin B): ISO from CTD; ISO from OMIM; ISO from ClinVar PMID:16752402

Disease: Boomerang dysplasia
An osteochondrodysplasia that is characterized by severe dwarfism, dislocated joints, club feet, distinctive facies and dysplastic tubular bones with boomerang-like bowing, has material basis in heterozygous mutation in the FLNB gene on chromosome 3p14.
Identifier: DOID:0050680
Synonyms: boomerang-like skeletal dysplasia; dwarfism with short, bowed, rigid limbs and characteristic facies; Piepkorn dysplasia
Parent terms: is a osteochondrodysplasia; is a Facies; is a Dwarfism
